Organism: Homo sapiens
Source: Harmonizome dataset DisGeNET Gene-Disease Associations
Set type: disease
Association: gene-disease associations curated from genetic association studies
Measurement: genetic association by data aggregation from genome-wide association and other genetic association studies

Genes (23):
A2M ALK AQP4 CHI3L1 CSF2 CXCL13 EPO GJB1 GNAO1 HLA-DPA1 HLA-DQB1 HLA-DQB2 HLA-DRB1 HLA-DRB3 HLA-DRB5 IL6 LAMC2 MOG POLG RANBP2 RASL12 RBM45 S100B

Gene set: Encephalomyelitis, Acute Disseminated
Link: https://www.disgenet.org/browser/0/1/0/C0014059
